# JUN 26020271 CHIPSEQ SMOOTHMUSCLE HUMAN

Organism: Homo sapiens
Source: ChEA3, literature ChIP-seq library
Content: genes bound by the factor in one published ChIP-seq study

Putative targets (1834):
ABCA11P, ABCC12, ABCC2, ABCG1, ABHD10, ABHD2, ABL2, ABR, ABTB2, ACAD9, ACBD6, ACKR5, ACLY, ACO1, ACP6, ACP7, ACSS1, ACSS3, ACTL8, ACTL9, ACTR1B, ACTR3, ADAM12, ADAM17, ADAM9,
ADAMTS1, ADAMTSL3, ADGRA2, ADGRA3, ADGRE5, ADGRF1, ADGRF3, ADGRG1, ADGRL3, ADM, ADNP2, ADORA2B, AEN, AFF1, AGAP5, AGAP6, AGFG2, AGO2, AHCY, AHI1, AHNAK2, AIM2, AKAP13, AKIRIN2, AKR1B1,
AKR1B10, AKR1C1, ALCAM, ALDH2, ALKBH8, ALOX5AP, AMBRA1, AMHR2, AMN1, AMZ2P1, ANAPC10, ANGPT2, ANGPTL1, ANGPTL4, ANKFY1, ANKIB1, ANKK1, ANKRD13A, ANKRD33, ANKRD44, ANKRD52, ANTXR1, ANTXR2, ANXA1, ANXA10,
ANXA2, ANXA2P2, ANXA3, ANXA5, ANXA8L1, AP1AR, AP2S1, AP3M2, APAF1, APLNR, APOBEC3B, APOL5, APTX, AQP11, AQP7P1, AQP7P3, ARF6, ARFGAP1, ARG2, ARGLU1, ARHGAP12, ARHGAP23, ARHGAP42, ARHGAP6, ARID3B,
ARIH1, ARL14, ARL2BP, ARMCX4, ARSI, ART4, ARTN, ASAH2, ASB1, ASB2, ASB5, ASCC2, ASH1L, ASXL1, ATF3, ATG14, ATG16L1, ATG2B, ATG5, ATN1, ATP10D, ATP1A1, ATP2A3, ATP5F1C, ATP5MC1,
ATP8B3, ATP8B4, ATP9B, ATXN1, ATXN2, AVL9, AXIN2, AXL, B3GALNT2, B3GLCT, B3GNT5, B4GALNT2, B4GALT5, B4GALT6, BACH2, BATF3, BAZ2B, BBS10, BBS12, BCAT2, BCL10, BCL2L10, BCL9, BDKRB1, BDP1,
BEND6, BEST3, BFSP1, BHLHE40, BIRC2, BLK, BLOC1S1, BLTP3A, BMAL1, BMAL2, BNC1, BNIP2, BPIFC, BRAF, BRCA2, BRD10, BRD2, BRD4, BRWD3, BST1, BTF3P11, BTG1, BTG3, BTN3A2, BTRC,
BUB1B, BZW2, C1GALT1, C1QTNF9, C5AR1, C6, CA12, CA6, CABLES1, CACNA1I, CACNA2D1, CACNG4, CACYBP, CALM1, CAMK1D, CAMK2N1, CAMKK1, CAMTA1, CAPN10, CAPN2, CAPNS1, CARD10, CARD8, CARS1, CAVIN1,
CAVIN4, CBL, CCDC127, CCDC162P, CCDC30, CCDC54, CCDC57, CCDC70, CCDC80, CCDC83, CCDC9, CCK, CCL11, CCL7, CCN5, CCNQP1, CCNY, CCR4, CCR9, CD109, CD163L1, CD200, CD274, CD276, CD58,
CD70, CD84, CD96, CD99, CDC42, CDC42BPG, CDC42EP3, CDC6, CDC73, CDCP1, CDH13, CDH17, CDK3, CDK5R2, CDK5RAP2, CDK7, CDKN2AIP, CEMIP2, CFAP144, CHCHD7, CHMP1B, CHMP3, CHMP4B, CHMP6, CHRNA6,
CHRNA9, CHST2, CHST3, CIDECP1, CILK1, CIMAP1C, CIRBP, CITED4, CLDN16, CLDN19, CLDN22, CLDN25, CLDN4, CLDN8, CLEC14A, CLEC17A, CLEC3B, CLIC1, CLIP2, CLIP4, CLMP, CLN8, CLPB, CLTB, CLU,
CMC4, CMIP, CMTM1, CMTM3, CMTM8, CMYA5, CNDP2, CNN1, CNOT9, CNTF, CNTN6, CNTROB, COA4, COG1, COG5, COG7, COL12A1, COL16A1, COL17A1, COL19A1, COL1A1, COL24A1, COL5A1, COL6A1, COL6A2,
COL7A1, COMMD3, COPS8, COQ8A, COQ8B, CORT, COTL1, COX7A2L, CPB2, CPEB2, CPNE7, CPNE9, CRBN, CRCT1, CREB3L3, CREB5, CREG2, CRKL, CRTC1, CRTC3, CRYAA, CRYBB1, CRYBG1, CRYBG3, CRYL1,
CSDC2, CSF1, CSNK1D, CSNK2A1, CSPG4, CST1, CST4, CSTL1, CTAGE1, CTBS, CTDSPL2, CTNNAL1, CTNNBL1, CTRL, CTSB, CTSD, CTSK, CTTN, CTTNBP2NL, CUL2, CUL4B, CWC22, CWH43, CXCL2, CXCL3,
CXCL8, CXCR3, CXXC5, CYB561, CYB5D2, CYB5R4, CYCS, CYMP, CYP24A1, CYTOR, DAGLB, DAW1, DCAF4L2, DCP1B, DCP2, DCSTAMP, DDX1, DDX10, DDX47, DDX52, DDX60L, DEFB134, DEGS1, DENND6A, DGKD,
DGUOK, DHCR24, DHDDS, DHRS12, DHRS13, DHX32, DISC1, DISC2, DKK1, DKK3, DLGAP1-AS1, DLST, DMAC2L, DNAAF19, DNAJB1, DNAJB13, DNAJB2, DNAJB5, DNAJC13, DNAJC21, DNAJC7, DNAL1, DNM3, DNMBP, DOCK2,
DOCK5, DOK1, DOK5, DOT1L, DPH6, DPP4, DPY19L2P1, DPYD, DPYSL2, DRC8, DRP2, DSG2, DSG3, DTYMK, DUSP1, DUSP12, DUSP16, DUSP2, DUSP21, DUSP5, DUSP8, DVL1, DXO, DYNC1H1, DYNLT1,
DYTN, E2F7, ECSIT, EDIL3, EDN2, EFEMP1, EGOT, EGR2, EHD3, EI24, EIF2AK4, EIF2S1, EIF4E, EIF6, ELF1, ELFN2, ELK3, ELOC, ELP1, EMC2, EMC3, EMC4, EML6, EMP1, EMP2,
EMP3, ENAM, ENC1, ENO1, ENSA, ENTPD8, EPC2, EPG5, EPHA2, EPN1, EPSTI1, ERAP2, ERCC2, ERCC6, ERMN, ERMP1, ERN1, ESYT1, ESYT2, ETAA1, ETS1, ETS2, ETV1, ETV7, EXOC1,
EXOSC9, EXT1, F2, F2RL1, F3, FADD, FADS1, FAM110B, FAM131C, FAM133B, FAM163A, FAM170B, FAM171B, FAM193B, FAM86C1P, FAM86DP, FANK1, FAP, FAR1, FBXL20, FBXL3, FBXO15, FBXO32, FBXO46, FBXO5,
FBXO7, FBXW8, FCGR1BP, FCHSD1, FCRLB, FER, FER1L6, FGF1, FGF2, FGF7, FGFBP3, FHAD1, FHL2, FILIP1, FILIP1L, FJX1, FKBP11, FLNC, FLT1, FNBP1, FNDC7, FNTB, FOSB, FOXN3, FOXO3,
FOXQ1, FOXS1, FPGS, FPR3, FRK, FSHB, FTCD, FTL, FUBP1, FXYD2, FYCO1, FZD2, FZD8, FZR1, GABARAPL1, GABARAPL3, GABRE, GADD45A, GADD45G, GAL, GALNT12, GARIN1B, GARIN2, GAS2L3, GAS6,
GBE1, GBP2, GCLM, GDPD4, GEM, GFM2, GGT8P, GIGYF1, GIP, GIPC3, GJA3, GJC1, GJD4, GK, GLG1, GLIPR1L2, GLIS1, GLRB, GLRX5, GLS, GLYATL2, GLYCTK, GMCL1, GMPR, GNA15,
GNAS, GNAT2, GNAT3, GNG11, GNG2, GNGT1, GNLY, GNPDA1, GOLGA5, GOLGA6L10, GOLGA6L5P, GOLGA7B, GOLM1, GOLM2, GPAT3, GPC1, GPD2, GPIHBP1, GPN1, GPR150, GPR176, GPR183, GPR3, GPRC5A, GPRC6A,
GRIN3B, GRK5, GRSF1, GSG1, GSN, GSPT1, GSTM5, GSTO1, GTF2IRD1, GTF2IRD2, GTF3C3, GTF3C6, GTPBP1, GTPBP4, GTSF1L, GUSBP3, GXYLT2, H2AC16, H2AJ, H2BC11, H2BC12, H4C2, H4C5, H4C8, HAO1,
HAUS5, HBE1, HBP1, HCAR3, HCG22, HCG4, HCLS1, HECA, HEG1, HEPHL1, HES4, HEXB, HEXIM1, HGS, HIBADH, HIF3A, HINT3, HIP1R, HIPK1, HIVEP3, HK2, HLA-E, HLCS, HMCN1, HMGA1,
HMGB2, HMMR, HMOX1, HMOX2, HNF4A, HNRNPA0, HNRNPC, HOOK2, HORMAD2, HPD, HPS1, HPS4, HS6ST3, HSD17B8, HSF2BP, HSFY1P1, HSP90AB1, HSPA5, HSPB1, HSPB8, HSPH1, HTATIP2, HTR1B, HTR2A, HTR3E,
HTR7, HTRA1, HYCC1, ID1, IDI2, IER5L, IFFO2, IFI27, IFITM4P, IFNB1, IFNGR1, IFNL2, IFNLR1, IFRD1, IFT57, IGF1, IGF2R, IGFBP3, IGFN1, IGSF11, IL13RA1, IL15, IL18, IL1R1, IL22,
IL22RA1, IL23R, IL24, IL31RA, IL38, IL4R, IL6R, IL6ST, IL7R, INA, INAFM1, INF2, ING4, INHBA, INPP5D, INSIG1, INTS10, INTS11, INTS3, INTS7, IQCE, IQCN, IQUB, IRAK2, IRF4,
IRGC, ISG20, ISLR, ITGA11, ITGA6, ITGAE, ITGAV, ITGB3, ITGB5, ITGBL1, ITPRIP, ITPRIPL2, JAGN1, JOSD1, JOSD2, KANK1, KAT2B, KAT7, KATNAL2, KATNB1, KATNIP, KBTBD3, KBTBD8, KCNB1, KCNC1,
KCNE4, KCNG1, KCNG4, KCNJ15, KCNJ6, KCNJ8, KCNN4, KCTD19, KCTD20, KCTD4, KCTD7, KDM6B, KDM8, KGD4, KIAA0586, KIAA1217, KIAA1755, KIF13A, KIF13B, KIF2A, KIFAP3, KIRREL3, KLC1, KLF2, KLF4,
KLF6, KLHDC7B, KLHL2, KLHL21, KLHL38, KLHL4, KLHL41, KLK4, KLKP1, KMT2B, KRABD3, KRAS, KRT12, KRT23, KRT28, KRT31, KRT38, KRT7, KRT79, KRT83, KRTAP2-4, KRTAP21-3, KRTAP4-12, KRTAP4-9, KY,
KYNU, LACTB, LAMC1, LAMTOR5, LAPTM4A, LARS1, LAS1L, LCA5, LCN15, LDHAL6B, LDLR, LDLRAD2, LEFTY2, LEKR1, LETMD1, LFNG, LHX1, LIAS, LIG4, LIM2, LIMK1, LIMK2, LIMS3, LINC00111, LINC00112,
LINC00114, LINC00189, LINC00207, LINC00222, LINC00235, LINC01312, LIPC, LIPH, LLGL1, LMBR1, LMCD1, LMNA, LMO1, LMO4, LMOD2, LNX1, LOXL2, LPAR1, LPAR6, LPCAT1, LPIN2, LRFN3, LRP4, LRRC37A, LRRC8A,
LRRFIP1, LRRTM2, LRTOMT, LSAMP, LSM4, LTA4H, LTB4R, LTBP2, LTN1, LY6K, LYPD1, LYSMD2, LYZL2, MAFF, MAFK, MAGEA4, MAGI3, MALAT1, MALL, MANBAL, MAP1B, MAP2K3, MAP3K14, MAP4, MAP4K3,
MAPK10, MAPK6, MAPKAPK5, MAPRE2, MAST1, MAST2, MASTL, MAVS, MB, MBIP, MBNL1-AS1, MBP, MCCC2, MCL1, MCU, ME2, MED20, MELTF, MEPE, MESD, METRNL, METTL15, METTL17, METTL27, METTL8,
MFSD6L, MGAT5B, MGST2, MIAT, MICAL2, MICALL1, MIEF1, MIF, MIR100, MIR1206, MIR1279, MIR1287, MIR1293, MIR138-1, MIR145, MIR155, MIR1913, MIR196A1, MIR202, MIR2116, MIR2117, MIR23A, MIR29C, MIR324, MIR330,
MIR339, MIR33B, MIR34A, MIR365B, MIR455, MIR548F5, MIR548G, MIR569, MIR586, MIR639, MIR644A, MIR744, MIR760, MIRLET7A1, MKKS, MKS1, MLANA, MLF1, MMP13, MMP2, MMP3, MOCOS, MON1A, MORN3, MOSPD2,
MPL, MPP1, MPP4, MPP7, MPV17, MPZL3, MRPL48, MRPL57, MRPL9, MRPS10, MRPS16, MRPS18A, MRPS24, MRTFA, MSANTD4, MSC, MT1L, MT2A, MTERF1, MTF1, MTHFR, MTM1, MTMR1, MTMR11, MTMR9,
MTMR9LP, MTUS2, MUC20, MXD1, MXI1, MYADM, MYC, MYCT1, MYH13, MYL12A, MYL12B, MYL6, MYLIP, MYLK2, MYO18B, MYO19, MYO1B, MYO1E, MYO7A, MYO9B, MYOG, NAA16, NAA25, NAA30, NAB1,
NANOS3, NAPSA, NAT2, NAV2, NBEAL1, NBPF1, NBPF10, NBPF3, NBPF7P, NCAPH, NCBP1, NCF1, NCK2, NCKAP5, NDC80, NDRG1, NDRG4, NDST1, NDUFS8, NDUFV2, NEAT1, NECTIN4, NEDD4, NEIL2, NEK1,
NEK9, NF1, NFIL3, NGFR, NHLH2, NHS, NIBAN2, NIPA1, NIPAL3, NIPAL4, NLRC5, NLRX1, NMD3, NME1-NME2, NOC3L, NOCT, NOD1, NOL9, NOP53, NPAS4, NPB, NPC1L1, NPEPPS, NPFF, NPR2,
NPS, NPY4R, NQO2, NR0B2, NR1D1, NR1D2, NR2F2, NRG1, NRIP3, NSD1, NSD2, NSFL1C, NSMCE1, NT5C, NT5E, NUBP1, NUCB2, NUCKS1, NUDT18, NUDT9P1, NUP153, NUP42, NUP93, NXPE1, NXPE2,
NXT2, OAF, OBP2A, OBP2B, OCIAD1, OCIAD2, OCLN, OGT, OLA1, OLIG2, OMD, OR10S1, OR10W1, OR1K1, OR1L8, OR2W3, OR4E2, OR4F6, OR4K5, OR4N3P, OR51A2, OR52H1, OR52K1, OR6A2, OR7A17,
OR7A5, OR7D2, ORMDL1, ORMDL3, OSBPL7, OSGIN2, OSR1, OTUD3, OTUD7B, OXCT1, PABIR3, PADI3, PAFAH1B2, PAK1, PALM2AKAP2, PAM, PANX1, PAPPA, PARD6B, PARP15, PARP16, PARP2, PARP4, PAWR, PBRM1,
PC, PCED1A, PCNT, PCOLCE2, PCSK5, PCSK6, PDCD6IP, PDE4A, PDE4DIP, PDE8A, PDIA5, PDK1, PDK2, PDLIM5, PDSS1, PDZD2, PEDS1, PEX13, PEX6, PFDN1, PFDN2, PFKP, PFN1, PGAP1, PGAP2,
PGLS, PGM2L1, PGM3, PGM5P2, PHACTR4, PHC3, PHLDA1, PHLDA3, PHLDB2, PI15, PI4K2A, PIGP, PIGY, PIK3CB, PIM3, PIN1, PIP5K1A, PIP5K1P1, PIP5KL1, PIWIL4, PJA2, PKD1L1, PKIA, PKM, PKP3,
PKP4, PLA2G12A, PLA2G2D, PLA2G4A, PLA2G4C, PLAGL1, PLAT, PLCD1, PLCD3, PLCXD1, PLD1, PLEC, PLEK2, PLEKHA1, PLEKHA2, PLEKHF1, PLEKHG6, PLEKHG7, PLEKHM1, PLEKHM3, PLSCR1, PLSCR2, PLSCR4, PLTP, PMEL,
PMEPA1, PNLIPRP1, PNMA8A, PNPLA5, PNPLA8, PNPO, PNRC1, POGLUT3, POLD4, POLM, POLR2E, POLR2J2, POLR2J3, POLR3A, POLR3GL, PON3, PORCN, POTEB, POTEC, POTED, PPBPP2, PPFIA4, PPL, PPM1A, PPM1F,
PPP1R15A, PPP1R15B, PPP1R3B, PPP2CA, PPP2CB, PPP2R5A, PPRC1, PPTC7, PRB1, PRC1, PRDM4, PRELID2, PRELID3A, PREX1, PRKAR2B, PRLHR, PRMT9, PROC, PROM2, PRPS1L1, PRPSAP2, PRR16, PRR7, PRSS3, PRTFDC1,
PSAP, PSCA, PSG11, PSMA5, PSME4, PSTK, PTCD2, PTGER2, PTGER4, PTGES, PTGR1, PTHLH, PTP4A1, PTPDC1, PTPN1, PTPN14, PTPRA, PTPRB, PTPRH, PTPRK, PTPRM, PTPRO, PUDP, PUM3, PURB,
PXK, PYGB, PYGL, QTGAL, R3HCC1, RAB11B, RAB11FIP1, RAB12, RAB13, RAB27A, RAB31, RAB42, RAC1, RAD17, RAD23A, RAD23B, RAE1, RAI14, RALB, RALGDS, RANBP6, RANGAP1, RAP1GAP, RAPGEF1, RAPGEF4,
RAPGEF6, RASA2, RASA4, RASAL2, RASEF, RASSF8, RBBP7, RBM47, RBP1, RBPJ, RCAN1, RCBTB1, RECK, RERE, REV3L, RFX1, RFXAP, RGS17, RGS20, RHBDL3, RHCG, RHOB, RHOBTB2, RHOBTB3, RHOQ,
RIC8B, RIMBP3C, RIN1, RIN3, RIPK1, RIPOR3, RMDN3, RNASE10, RNF10, RNF114, RNF122, RNF168, RNF169, RNF185, RNF216, RNF217-AS1, RNF34, RNF44, RNPC3, RNPS1, ROBO4, RPAIN, RPE65, RPGRIP1L, RPL23AP7,
RPL23AP82, RPL24, RPL29P2, RPLP0, RPN2, RPP14, RPRD1B, RPS29, RRP7A, RSBN1, RSRC2, RTL3, RTL9, RTN4, RUNDC3B, RUNX1, RUNX2, RUVBL1, RWDD1, RYR3, S100A11, S100A16, S100A2, S100A6, SAAL1,
SACK1C, SACS, SAMD9L, SARAF, SBSN, SCAP, SCARNA27, SCD5, SCG2, SCGB2A2, SCMH1, SCN4A, SCNN1A, SDC3, SDC4, SDCBP, SDCBP2, SDCCAG8, SEC22B, SEC31B, SELENON, SEPSECS, SERINC2, SERP1, SERP2,
SERPINA3, SERPINB1, SERPINB2, SERPINB6, SERPIND1, SERPINE1, SERPINH1, SERTAD2, SFN, SFTPB, SFXN5, SGIP1, SH2B3, SH3BGRL3, SH3BP5, SH3BP5L, SH3D19, SH3PXD2A, SH3RF2, SH3RF3, SH3TC1, SHC3, SHC4, SHISA4, SHISA7,
SHISAL1, SHROOM4, SHTN1, SIGLEC17P, SIPA1L2, SIRPD, SKIC8, SLA, SLAIN2, SLAMF9, SLC12A2, SLC15A5, SLC16A14, SLC16A4, SLC19A2, SLC1A5, SLC20A1, SLC25A36, SLC25A45, SLC27A1, SLC2A1, SLC2A14, SLC2A9, SLC30A1, SLC30A3,
SLC35D1, SLC35E3, SLC35E4, SLC36A1, SLC38A12, SLC43A3, SLC48A1, SLC4A4, SLC5A11, SLC60A2, SLC7A11, SLC7A14, SLC7A2, SLC7A5P2, SLC8A1, SLC9A1, SLC9D1, SLCO2B1, SLFN11, SLFN12, SLFN5, SLN, SMAD2, SMAD5, SMAD7,
SMAGP, SMAP1, SMC3, SMCHD1, SMOX, SMS, SMURF2, SMYD3, SNAI2, SNAP23, SNAR-G1, SNED1, SNN, SNORA22, SNORA31, SNORA40, SNORA60, SNORA65, SNORA70E, SNORA7B, SNORD11, SNORD114-15, SNORD114-28, SNORD114-31, SNORD12,
SNORD70, SNORD73A, SNORD83B, SNRPE, SNX27, SNX29, SNX7, SOCS6, SOD2, SON, SOST, SOX10, SOX13, SP1, SPAG4, SPAG7, SPARC, SPATA2L, SPDYA, SPECC1L, SPHK1, SPOCK1, SPRED2, SPRN, SPRR1B,
SPRR2E, SPSB1, SPTBN5, SQOR, SRD5A3, SRP14, SSH1, SSTR1, ST14, ST3GAL4, ST6GALNAC4, ST7-AS2, STARD10, STARD3, STARD3NL, STARD5, STBD1, STIMATE, STING1, STK31, STK32C, STK33, STK38L, STK4, STK40,
STMP1, STN1, STON2, STRADB, STRN3, STX12, STX18, STX1A, STXBP5, SUCNR1, SUGT1P1, SUGT1P3, SULT1A3, SUMF2, SUN1, SYCE1L, SYF2, SYNRG, SYT10, SYT12, SYT13, SYTL2, TAC1, TAF1A, TAFA3,
TAGLN2, TANC2, TANK, TAOK3, TAS2R41, TAS2R60, TBC1D15, TBC1D19, TBC1D25, TBKBP1, TBPL2, TCAF2, TCF23, TCP10L, TCP11L2, TCTN2, TDP1, TDRD7, TEAD1, TECTB, TEKT3, TENT2, TENT5A, TEP1, TET2,
TFAP2E, TFB1M, TFPI, TGFBR2, TGM4, THAP12, THAP4, THAP9, THEM4, THEM5, THOC6, THSD1P1, THY1, TIAM2, TIMP2, TIMP4, TIPE3, TIPRL, TLE6, TLR2, TM4SF1, TM4SF18, TM4SF5, TMC1, TMC7,
TMCO5A, TMEM100, TMEM114, TMEM116, TMEM119, TMEM120B, TMEM127, TMEM14EP, TMEM158, TMEM163, TMEM18, TMEM200A, TMEM212, TMEM255A, TMEM255B, TMEM38B, TMEM45B, TMEM87B, TMPRSS12, TMPRSS9, TMSB10, TMTC1, TMTC4, TNC, TNFAIP2,
TNFAIP3, TNFRSF10A, TNFRSF10B, TNFRSF10C, TNFRSF11A, TNFRSF12A, TNFRSF18, TNFRSF1A, TNFRSF1B, TNFRSF6B, TNFSF14, TNFSF18, TNFSF9, TNKS2, TNRC6B, TNXB, TOM1, TOMM7, TP53BP2, TP53INP2, TPM4, TPO, TRAF3IP3, TRAF6, TRAPPC2B,
TRARG1, TRDMT1, TRIB1, TRIB2, TRIB3, TRIL, TRIM10, TRIM2, TRIM27, TRIM45, TRIM54, TRIM55, TRIM56, TRIM66, TRIM69, TRIP6, TRNT1, TRPC7, TRPM1, TRPV1, TRUB1, TRUB2, TSKS, TSPAN14, TSPAN15,
TSPAN18, TSPAN5, TSPAN8, TTC1, TTC23L, TTC39A, TTC9B, TTLL1, TTLL10, TUBA1A, TUBB6, TUBG2, TULP4, TUT7, TXNDC15, TXNDC2, TXNDC8, TXNRD3, TYMS, TYW3, UBAP1, UBAP2L, UBC, UBE2S, UBE2V1,
UBN2, UBQLN1, UGT2B10, UMPS, UPP1, UQCRC1, UQCRHL, USE1, USP12, USP22, USP33, USP36, USP46, USP53, USP9X, UST, UTS2B, VAMP5, VAT1L, VAV2, VEGFC, VGLL4, VIM, VIT, VPS37B,
VPS52, VRK2, VSIG1, VTI1A, VTI1B, VWA5B1, VWCE, WBP4, WDFY3, WDR35, WEE1, WFDC3, WHAMMP3, WNK1, WNT7B, WNT9A, WSCD1, WTIP, WWTR1, XKR6, XPC, XPO1, XRCC6, XRRA1, XYLB,
YAP1, YBX3, YIPF6, YKT6, YTHDC2, YWHAG, YWHAQ, ZBED3, ZBTB12, ZBTB21, ZBTB38, ZBTB39, ZBTB43, ZC3H12A, ZC3H12C, ZC3H4, ZC3HAV1, ZC3HAV1L, ZCCHC17, ZCCHC24, ZCCHC7, ZDHHC3, ZFAND2A, ZFAND3, ZFP36L1,
ZFTRAF1, ZHX2, ZMAT3, ZMIZ2, ZNF121, ZNF212, ZNF251, ZNF267, ZNF280D, ZNF395, ZNF410, ZNF44, ZNF496, ZNF511, ZNF512, ZNF543, ZNF593, ZNF594, ZNF655, ZNF674, ZNF701, ZNF702P, ZNF710, ZNF718, ZNF774,
ZNF775, ZNF821, ZNG1F, ZP1, ZSCAN20, ZSCAN26, ZSCAN30, ZSCAN31, ZXDB
